Organism: Homo sapiens
Source: miEAA, miRWalk GO mature

microRNAs (36):
hsa-let-7b-5p, hsa-let-7c-5p, hsa-miR-1-3p, hsa-miR-125b-5p, hsa-miR-16-5p, hsa-miR-182-5p, hsa-miR-185-5p, hsa-miR-186-5p, hsa-miR-193b-3p, hsa-miR-218-5p, hsa-miR-23a-3p, hsa-miR-23b-3p, hsa-miR-26a-5p, hsa-miR-26b-5p, hsa-miR-296-3p, hsa-miR-320a-3p, hsa-miR-320b, hsa-miR-324-3p, hsa-miR-324-5p, hsa-miR-335-5p, hsa-miR-339-5p, hsa-miR-34a-5p, hsa-miR-378a-5p, hsa-miR-423-3p, hsa-miR-483-5p,
hsa-miR-615-3p, hsa-miR-652-3p, hsa-miR-7-5p, hsa-miR-744-5p, hsa-miR-769-5p, hsa-miR-92a-3p, hsa-miR-92b-3p, hsa-miR-93-3p, hsa-miR-935, hsa-miR-96-5p, hsa-miR-98-5p

microRNA set: GO0031143 pseudopodium
